protein localization to plasma membrane (GO:0072659)
Caenorhabditis elegans, WormEnrichr library GO Biological Process GeneRIF Predicted zscore

Set type: genes predicted for the term from their co-expression with genes already linked to it

Genes (200):
aat-3, abts-3, acy-1, aex-3, agr-1, ajm-1, alg-1, apa-2, apl-1, atgp-1, attf-4, B0198.3, bam-2, bug-1, C02B10.3, C11E4.6, C29H12.6, C35E7.4, ccb-1, cdh-1, cdh-9, cdka-1, cest-19, cfi-1, che-12,
che-3, cpna-5, crb-1, ctbp-1, daf-19, daf-3, daf-5, ddr-1, ddr-2, dep-1, dgk-1, dip-2, dlg-1, dyc-1, dyn-1, dys-1, egl-10, egl-19, egl-2, egl-30, ephx-1, exc-7, F10E7.9, F10G8.8, F11D5.1,
F25F8.1, F26F12.3, F28E10.1, F32B5.7, F33G12.6, F42C5.9, F43B10.1, F47G4.4, F54C8.6, F54E4.3, fln-2, fmi-1, fmil-1, frm-3, ftt-2, gbb-1, gfrl-1, gid-2, gogo-1, gpa-7, gpb-1, grdn-1, H10E21.5, H11E01.3, hda-4,
hif-1, hlb-1, hlh-30, hst-3.2, inx-1, jac-1, jip-1, jmjd-3.1, jnk-1, jph-1, K05F1.6, K09F5.6, klc-2, lad-2, ldb-1, let-526, lev-10, lgc-39, lin-14, lin-17, lin-59, lrch-1, madd-2, madd-4, magi-1,
mapk-15, max-1, mfsd-6, mig-10, mig-39, miz-1, mpz-1, nab-1, ncam-1, ncx-3, nep-21, nhr-1, nhr-3, nlr-1, nrx-1, olrn-1, pitp-1, plc-1, plx-2, ptl-1, ptp-1, ptp-3, qui-1, R03H10.2, rbf-1,
rgs-6, rhgf-1, rig-1, rig-3, rpm-1, rrc-1, rsf-1, sad-1, sax-3, scd-1, sem-4, set-19, shn-1, sipa-1, slo-1, sma-9, snf-1, spc-1, spv-1, stn-1, sup-12, sup-37, syd-1, syd-2, syd-9,
syg-1, syg-2, T28D6.4, tag-278, ten-1, toca-1, tpa-1, ttbk-7, ttx-1, ttyh-1, twk-2, unc-1, unc-10, unc-103, unc-13, unc-14, unc-16, unc-18, unc-2, unc-33, unc-36, unc-41, unc-44, unc-51, unc-53,
unc-6, unc-7, unc-70, unc-73, unc-79, unc-80, unc-83, unc-9, vab-3, W03G11.4, W06H8.6, wdfy-3, Y39G10AR.11, Y43F8C.3, Y54G2A.26, Y64G10A.7, Y67D8C.9, Y73F8A.5, Y97E10AR.1, zag-1, zfh-2, zfp-1, ZK265.7, ZK287.1, zoo-1
